Organism: Escherichia coli K-12
Source: Gene Ontology annotations
Aspect: molecular function
Evidence codes: IEA electronic annotation; IMP mutant phenotype

Genes annotated directly (2):
- tpx (lipid hydroperoxide peroxidase): enables, IEA
- ahpC (alkyl hydroperoxide reductase, AhpC component): enables, IMP PMID:7644465

Further genes annotated to more specific terms (12):
ccp ahpF katG btuE adeD yfeX ccmC efeB bcp katE osmC hcp

GO term: oxidoreductase activity, acting on peroxide as acceptor
Catalysis of an oxidation-reduction (redox) reaction in which the peroxide group acts as a hydrogen or electron acceptor.
Identifier: GO:0016684
Parent terms: is a oxidoreductase activity
Child terms with annotated genes: peroxidase activity (14)
